# Benzo(a)pyrene

Organism: Homo sapiens
Source: miEAA, SM2miR mature

microRNAs (8):
- hsa-miR-125b-5p
- hsa-miR-146a-5p
- hsa-miR-15a-5p
- hsa-miR-16-5p
- hsa-miR-200a-3p
- hsa-miR-25-3p
- hsa-miR-638
- hsa-miR-92a-3p
